# spermatogonial cell division

Organism: Homo sapiens
Source: Gene Ontology annotations
Aspect: biological process
Evidence codes: IEA electronic annotation; ISS sequence or structural similarity

The mitotic divisions of the primary spermatogonial cell (a primordial male germ cell) to form secondary spermatogonia (primary spermatocytes).

Genes annotated directly (2):
- YTHDF2 (YTH N6-methyladenosine RNA binding protein F2): involved in, ISS; IEA
- H3-4 (H3.4 histone, cluster member): involved in, IEA

Identifier: GO:0007284
Synonyms: spermatogonium division
Parent terms: is a cell division; part of spermatogenesis
